Organism: Homo sapiens
Source: Harmonizome dataset GeneSigDB Published Gene Signatures
Set type: PubMedID
Association: gene-PubMedID associations by PubMedID of publication reporting gene signature
Measurement: association by data aggregation

Genes (20):
VCAN, UFD1, MMP2, GSPT1, ABCC1, RNASE6, LPAR6, BFAR, NQO1, ALOX5AP, MARCKSL1, C12orf75, STMN1, RCBTB2, PRG2, YWHAZ, GINS2, HLA-DRA, GSPT2, THBS2

Gene list: 16458935-Table2
Study: PMID:16458935
Link: http://genesigdb.org/genesigdb/signaturedetail.jsp?signatureId=16458935-Table2
